ZNF689 (zinc finger protein 689)
Homo sapiens, ChEA3 tissue library, pancreas

Content: genes co-expressed with the factor in samples of this tissue

Co-expressed genes (300):
RPL12P28, AC009963.3, YTHDF2P1, RP11-63A23.2, CRYGC, AC116050.1, H4C1, GPATCH3, RP11-126M14.1, RPL23AP63, CTA-242H14.1, RP11-449I17.9, RP11-758G22.2, HNRNPA1P19, SCGB2A2, KRT18P24, CTC-281M20.3, SLC9B1P4, NUTF2P4, POTEB2, OR2U1P, XXBAC-B476C20.10, AC009518.2, RPL22P19, ARL2BPP10,
GAPDHP42, HMGB1P32, SLC9B1P2, AC009518.3, RP4-799G3.2, IQCF1, RP11-344N17.9, INSM2, LRRC72, RP11-515C16.1, RP4-562J12.1, SPANXD, ZNF101P1, RP11-9M16.3, FRG2HP, RP11-378J18.6, OGFOD1P1, RP11-114F3.5, MTND5P7, RP11-39E3.5, MTND4P7, METTL21C, GLYAT, MGAT4D, RP11-366M4.15,
RP11-670E13.3, OR1K1, RP11-72K17.2, FRG1KP, RP11-740N7.4, NDUFAF4P1, RP11-488L18.6, CTBP2P2, RP11-167N24.3, SPANXN5, RP11-390G14.1, ANGPTL5, NEURL2, FAM209A, DFFBP1, RP11-483E23.3, AC002985.3, UBA52P5, LRRC43, UBBP2, SUB1P2, POU5F1P5, SUGT1P2, RP11-974F13.1, RP4-631H13.4,
RPL12P43, ELOCP22, HMGB3P11, RPL35AP33, RP11-236P24.1, NLRP13, AP000925.2, RPL23AP46, RP11-4M23.4, IL3, ERICH6B, AC002310.13, AP000350.6, SETP10, NT5CP1, RP11-423E7.1, IL17D, RP3-354N19.3, OR51B2, MGAT4EP, DNAJA1P2, ACTBP8, HTR2C, AC010150.1, PRAMEF19,
NPM1P17, SPANXN1, HNRNPA1P11, C11orf87, SNX25P1, FDPSP3, FRG2DP, ADAM5, ATP2B3, PLGLA, SLC47A1P1, MTCO3P9, FOXO3B, GAPDHP60, RP11-467H10.1, RP11-235P11.1, AC005730.2, RP11-391J13.1, ULK4P3, HNRNPA1P72, ZNF287, NDUFAF4P4, CHRM4, SGCZ, AC008850.3,
RP11-477G18.2, PNMA6B, CTD-2372A4.1, CROCCP4, RP11-271C24.3, UBA52P6, RPL21P10, GVQW1, ETNPPL, SHC1P2, PTGES3P2, BLZF2P, RP11-114G11.3, PPIEL, SNAP47, ATP5MKP1, RP13-213K19.1, TMEM229A, TMEM247, KRT18P15, C1DP2, OR51C4P, RP11-848P1.7, RP11-18B3.2, AC016577.1,
FOXI3, RP13-638C3.6, RFTN1P1, NT5CP2, RP11-844G16.1, SPATA2, LAMTOR3P2, ZNF582, CDRT15P14, CTD-2165H16.3, BEND3P1, ZPBP, RP11-613M10.8, PCGF6, SMCO3, AKIRIN1, HMGN1P10, RP11-252P18.1, RNF103-CHMP3, RP11-55K22.2, SNTN, TRIM60P14, ZNF77, RSPH14, RP5-1052I5.2,
BEST4, OAZ2, SLC25A38, SHLD2P3, EIF5AP2, RPL10P15, RP11-154P18.2, KANSL2, RPL7AP65, CETN4P, TMEM117, YEATS4, ZNF174, RP11-548K12.1, SLC6A3, DUXAP7, AC074141.1, TXNP6, RP11-114H24.2, EPHX3, AC099535.4, TMPRSS7, OXCT2, LRTM1, CTC-559E9.12,
RP11-763B22.3, CCR9, POTEA, ZNF597, RP4-559A3.7, CTC-559E9.13, BMS1P16, RP11-89K11.1, RP11-805L22.2, TASP1, RP4-800M22.1, ABCC6P2, ZNF222, OXCT2P1, RP11-795F19.5, VAX2, C12orf71, RPS18P9, VPS37D, ERICH6, PDRG1, SEC14L1P1, AC006033.22, MKRN3, LYG1,
RP3-337H4.6, AC016894.1, NIPSNAP3B, PLD6, SMPD2, WDSUB1, NSFL1C, RSPH10B2, ZNF699, TP53TG5, SMARCB1, AP000580.1, PRKRA, SNRPGP4, RP11-486G15.1, RAD9B, C17orf58, RP11-159F24.2, GS1-259H13.13, CDKN2AIP, ZNF230, RFXAP, RP11-166O4.4, SLC7A4, RP11-480I12.9,
MS4A5, CH17-13I23.3, TTLL9, RP11-341N2.5, RP11-108M9.5, RP11-223J15.2, RAE1, CORO7-PAM16, BP-2171C21.6, RP11-271K11.1, XX-FW81066F1.2, GPR42, TSG101, ULK4P2, ASMT, POM121B, HMGB1P4, FRG1EP, RP11-15J10.1, RP11-480I12.2, MTND5P9, RNPS1, ZCCHC3, MYPOP, KCNC2,
TUBB7P, RPL35AP31, RP11-216N14.7, DEFB124, AQP4, GTSF1, GET3, KRT18P41, SEPTIN14P8, GUCA2A, TXNDC12, AL355480.3, R3HDM2P2, RP11-475E11.9, ZUP1, TUSC2, NANOGNB, FAM9A, AC006153.3, GABRG1, TEX30, ACOT1, DPPA3P2, PRIMPOL, ABHD17B
